Compound: DIETHYLSTILBESTROL
Species: Homo sapiens
Database: Probes & Drugs

Targets (72):
- ABCG2 (ATP binding cassette subfamily G member 2 (JR blood group)): cellular pActivity 6.3
- ACHE (acetylcholinesterase (Yt blood group)): cellular pActivity 4.59
- ADORA1 (adenosine A1 receptor): cellular pActivity 5.66
- ADORA2A (adenosine A2a receptor): cellular pActivity 5.17
- ADORA3 (adenosine A3 receptor): biochemical pActivity 5.36; cellular pActivity 5.78
- ADRA1A (adrenoceptor alpha 1A): biochemical pActivity 4.9; cellular pActivity 4.78
- ADRA1D (adrenoceptor alpha 1D): cellular pActivity 5.12
- ADRA2A (adrenoceptor alpha 2A): biochemical pActivity 4.74; cellular pActivity 5.06
- ADRA2B (adrenoceptor alpha 2B): cellular pActivity 5.1
- ADRA2C (adrenoceptor alpha 2C): cellular pActivity 5.24
- ADRB1 (adrenoceptor beta 1): cellular pActivity 4.78
- ADRB3 (adrenoceptor beta 3): biochemical pActivity 4.62
- ALDH1A1 (aldehyde dehydrogenase 1 family member A1): biochemical pActivity 4.55
- ALOX15 (arachidonate 15-lipoxygenase): biochemical pActivity 4.9
- AOX1 (aldehyde oxidase 1): biochemical pActivity 6.34
- AR (androgen receptor): antagonist; biochemical pActivity 5.75
- ATP2A1 (ATPase sarcoplasmic/endoplasmic reticulum Ca2+ transporting 1): biochemical pActivity 4.85
- AVPR1A (arginine vasopressin receptor 1A): biochemical pActivity 4.95; cellular pActivity 4.78
- CA1 (carbonic anhydrase 1): biochemical pActivity 4.03
- CA2 (carbonic anhydrase 2): biochemical pActivity 4.05
- CHRM1 (cholinergic receptor muscarinic 1): cellular pActivity 5.44
- CHRM2 (cholinergic receptor muscarinic 2): biochemical pActivity 5.18
- CHRM3 (cholinergic receptor muscarinic 3): cellular pActivity 5.07
- CYP1A2 (cytochrome P450 family 1 subfamily A member 2): biochemical pActivity 4.8
- CYP2C19 (cytochrome P450 family 2 subfamily C member 19): biochemical pActivity 4.8
- CYP2C9 (cytochrome P450 family 2 subfamily C member 9): biochemical pActivity 4.9
- CYP2D6 (cytochrome P450 family 2 subfamily D member 6 (gene/pseudogene)): biochemical pActivity 4.8
- CYP3A4 (cytochrome P450 family 3 subfamily A member 4): biochemical pActivity 4.9
- CYSLTR1 (cysteinyl leukotriene receptor 1): cellular pActivity 4.9
- DRD1 (dopamine receptor D1): biochemical pActivity 5.26; cellular pActivity 5.26
- DRD2 (dopamine receptor D2): cellular pActivity 5.12
- DRD3 (dopamine receptor D3): biochemical pActivity 5.38; cellular pActivity 5.3
- ESR1 (estrogen receptor 1): biochemical pActivity 9.9
- ESR2 (estrogen receptor 2): biochemical pActivity 9.9
- ESRRA (estrogen related receptor alpha): antagonist; biochemical pActivity 5.05
- ESRRB (estrogen related receptor beta): antagonist; biochemical pActivity 5.05
- ESRRG (estrogen related receptor gamma): agonist, antagonist; biochemical pActivity 5.05
- FTL (ferritin light chain): biochemical pActivity 4.65
- FYN (FYN proto-oncogene, Src family tyrosine kinase): cellular pActivity 4.85
- GALE (UDP-galactose-4-epimerase): biochemical pActivity 4.12
- GHSR (growth hormone secretagogue receptor): biochemical pActivity 4.65
- HIF1A (hypoxia inducible factor 1 subunit alpha): biochemical pActivity 4.75
- HSD17B10 (hydroxysteroid 17-beta dehydrogenase 10): biochemical pActivity 4.7
- HTR2A (5-hydroxytryptamine receptor 2A): cellular pActivity 5.59
- HTR2B (5-hydroxytryptamine receptor 2B): cellular pActivity 5.5
- HTR2C (5-hydroxytryptamine receptor 2C): cellular pActivity 4.44
- HTR6 (5-hydroxytryptamine receptor 6): cellular pActivity 5.06
- KMT2A (lysine methyltransferase 2A): biochemical pActivity 5.0
- LEF: biochemical pActivity 4.8
- LMNA (lamin A/C): biochemical pActivity 5.03
- MAPK1 (mitogen-activated protein kinase 1): biochemical pActivity 6.5
- MAPK14 (mitogen-activated protein kinase 14): biochemical pActivity 4.48
- MAPT (microtubule associated protein tau): biochemical pActivity 4.68
- NPSR1 (neuropeptide S receptor 1): biochemical pActivity 4.9
- NR1I2 (nuclear receptor subfamily 1 group I member 2): cellular pActivity 4.84
- NR3C1 (nuclear receptor subfamily 3 group C member 1): biochemical pActivity 5.75; cellular pActivity 5.14
- OPRD1 (opioid receptor delta 1): cellular pActivity 5.8
- OPRK1 (opioid receptor kappa 1): biochemical pActivity 5.12; cellular pActivity 5.54
- OPRM1 (opioid receptor mu 1): biochemical pActivity 5.56; cellular pActivity 5.44
- PDE4D (phosphodiesterase 4D): biochemical pActivity 4.75
- PGR (progesterone receptor): biochemical pActivity 5.77
- PTGS1 (prostaglandin-endoperoxide synthase 1): biochemical pActivity 5.05; cellular pActivity 5.25
- PTGS2 (prostaglandin-endoperoxide synthase 2): biochemical pActivity 5.37
- RORC (RAR related orphan receptor C): biochemical pActivity 4.65
- SLC6A2 (solute carrier family 6 member 2): biochemical pActivity 5.13; cellular pActivity 5.44
- SLC6A3 (solute carrier family 6 member 3): biochemical pActivity 5.33; cellular pActivity 6.02
- SLC6A4 (solute carrier family 6 member 4): biochemical pActivity 5.17; cellular pActivity 5.04
- TACR2 (tachykinin receptor 2): cellular pActivity 5.26
- TBXA2R (thromboxane A2 receptor): biochemical pActivity 4.7; cellular pActivity 5.24
- TBXAS1 (thromboxane A synthase 1): cellular pActivity 5.36
- TSHR (thyroid stimulating hormone receptor): biochemical pActivity 4.4
- USP2 (ubiquitin specific peptidase 2): biochemical pActivity 4.6
